Organism: Drosophila melanogaster
Source: Gene Ontology annotations
Aspect: biological process
Evidence codes: IBA biological aspect of ancestor; IEA electronic annotation; IMP mutant phenotype; ISS sequence or structural similarity

Genes annotated directly (5):
- Sec15 (Secretory 15): involved in, IEA
- Sec5 (Secretory 5): involved in, IMP PMID:12575951
- Sec8 (Secretory 8): involved in, IEA
- Snap24 (Synaptosomal-associated protein 24kDa): involved in, ISS PMID:10908590
- Tomosyn (tomosyn): involved in, ISS; IBA

Genes annotated directly: involved in, IBA (5):
Exo84 fidipidine Gga l(2)gl Sec3

Further genes annotated to more specific terms (15):
- Arf1 (ADP ribosylation factor 1)
- Arfrp1 (ADP-ribosylation factor related protein 1)
- CG31495 (uncharacterized protein)
- CG5447 (uncharacterized protein)
- CG7083 (uncharacterized protein)
- CG9356 (uncharacterized protein)
- comt (comatose)
- Nsf2 (N-ethylmaleimide-sensitive factor 2)
- sau (sauron)
- Sec6 (Secretory 6)
- Sec71 (Secretory 71)
- Sys1 (Sys1 golgi trafficking protein)
- Syx16 (Syntaxin 16)
- Vamp7 (Vesicle-associated membrane protein 7)
- wls (wntless)

GO term: Golgi to plasma membrane transport
The directed movement of substances from the Golgi to the plasma membrane in transport vesicles that move from the trans-Golgi network to the plasma membrane. Golgi to plasma membrane transport precedes exocytosis.
Identifier: GO:0006893
Synonyms: Golgi to plasma membrane vesicle-mediated transport
Parent terms: is a post-Golgi vesicle-mediated transport; is a vesicle-mediated transport to the plasma membrane
Child terms with annotated genes: Golgi to plasma membrane protein transport (16)
